Organism: Homo sapiens
Source: Enrichr library Rummagene signatures
Set type: gene sets mined from supplementary tables of open-access papers
Resource: https://rummagene.com/

Labelled up (983):
AAR2, ABCA4, ABCE1, ABHD14A, ABHD14B, ABRAXAS2, ACAA2, ACKR3, ACP1, ACSL5, ADA, ADH5, ADK, ADPRM, ADSL, AGPAT5, AHSP, AIMP1, AK5, AK6, AK7, AKAP7, AKR1B1, AKR7A2, AKR7A3,
AKR7L, ALDH1A1, ALDH7A1, ALG1, ALG1L2, ALG8, ALKBH3, ALKBH7, ANAPC10, ANAPC13, ANXA2, ANXA2P2, ANXA2R, APOBEC2, APOBEC3B, APOBEC3D, APOBEC3F, APOBEC3G, APOBEC3H, APRT, APTX, ARHGAP15, ARL14EP, ARL6IP5, ARSK,
ARV1, ATG4C, ATIC, ATP5F1A, ATP5F1C, ATP5F1E, ATP5F1EP2, ATP5MC1, ATP5MC2, ATP5MC3, ATP5ME, ATP5MG, ATP5MGL, ATP5MJ, ATP5MK, ATP5PF, ATP5PO, ATP6V1G1, ATRAID, BAD, BCCIP, BDH2, BEND5, BIRC7, BLOC1S2,
BLVRA, BLVRB, BMP3, BNIP1, BNIP3L, BOLA3, BORCS7, BRIX1, BRK1, BZW1, BZW2, C1QB, C5, CABYR, CACNA2D3, CALM2, CAMLG, CATSPER1, CCDC107, CCDC138, CCDC25, CCDC3, CCDC32, CCL5, CCNB1IP1,
CCR6, CCR9, CCT2, CCT3, CCT4, CCT6A, CCT7, CD14, CD160, CD180, CD2, CD244, CD247, CD320, CD34, CD36, CD3D, CD48, CD52, CD53, CD79B, CD86, CD8A, CD8B, CD8B2,
CD96, CDK4, CDK5, CELA1, CERKL, CFAP68, CFAP97, CFL2, CGRRF1, CHAC2, CHCHD1, CHEK2, CIAO2A, CIAPIN1, CINP, CISD1, CISD3, CLNS1A, CMPK1, CMSS1, CNIH1, CNOT10, CNPY2, COA3, COA4,
COA6, COMMD1, COMMD10, COMMD6, COMMD9, COPS2, COPS4, COPS5, COPS9, COPZ1, COQ5, COX14, COX16, COX4I1, COX5B, COX6A1, COX6B1, COX6C, COX7A2, COX7A2P2, COX7C, CPA3, CPED1, CPVL, CRIP1,
CRTAM, CRYL1, CRYZ, CSTA, CTNNBL1, CTSH, CTSO, CTSW, CUTA, CWC15, CWF19L2, CYCS, CYTIP, CYTL1, CZIB, DAD1, DAP3, DCAF13, DDX1, DDX10, DDX18, DDX47, DDX50, DECR1, DGCR6,
DGCR6L, DHX32, DHX57, DIO1, DMAC1, DNAJB9, DNAJC15, DNAJC19, DNLZ, DNPH1, DNTTIP2, DPH5, DPM3, DPY30, DRAM2, DRC2, DRG1, DTWD1, DUSP12, DYNLL1, EAPP, EARS2, EBAG9, ECD, ECI2,
EEF1A1, EEF1A1P5, EEF1B2, EEF1D, EEF1G, EFNA4, EI24, EIF2A, EIF2B3, EIF2D, EIF3D, EIF3H, EIF3I, EIF3K, EIF3L, EIF3M, EIF4B, EIF6, EIPR1, ELOB, ELOC, ELP2, ELP4, ELP6, EMC7,
EMG1, EMP3, EPS8, ERG28, ERH, ERP27, ESD, ESF1, ETFRF1, EXOC2, EXOSC1, EXOSC9, FAM162A, FAM184A, FARS2, FARSB, FASTKD2, FAU, FBL, FBLN5, FBXO25, FCER1A, FH, FIS1, FKBP3,
FOLR2, FOLR3, FRG1, FSTL1, FUOM, GATB, GEMIN2, GEMIN6, GIMAP4, GIMAP7, GKAP1, GKN2, GLIPR1, GLIPR1L1, GLO1, GLOD4, GNL3, GON7, GPAM, GPHRA, GPHRB, GPN1, GPR18, GPR183, GPR65,
GPX7, GRAP, GRAPL, GSTM4, GSTO1, GTF2A2, GTF2H5, GTF3C6, GYPA, GYPB, GYPE, GZMA, GZMK, GZMM, H2BC13, HACL1, HADHA, HAT1, HAX1, HBB, HBD, HBG1, HBG2, HBZ, HCAR2,
HCAR3, HCST, HDDC2, HIGD1A, HIGD2A, HIGD2B, HIKESHI, HINT1, HLA-DMA, HLA-DMB, HLA-DOA, HLA-DOB, HLA-DQA1, HLA-DQA2, HLA-DQB1, HLA-DQB2, HLA-DRA, HMOX2, HNMT, HNRNPA1, HNRNPA1L2, HNRNPA1L3, HNRNPC, HNRNPCL1, HNRNPCL2,
HNRNPCL4, HOOK1, HSBP1, HSCB, HSD17B8, HSP90AA1, HSP90AA4P, HSPA8, HSPE1, HYLS1, IAH1, ICAM2, ICOS, IDH3A, IDH3B, IFI27, IFI27L1, IFI27L2, IFI30, IFIT1, IFIT1B, IFT22, IFT38, IFT46, IFT52,
IFTAP, IGLL1, IGLL5, IL23A, ILF2, IMMT, IMPDH2, INO80C, INTS12, IPO5, ITPA, JAGN1, JCHAIN, KARS1, KBTBD3, KBTBD4, KBTBD8, KGD4, KIT, KLRB1, KMO, KYNU, L3MBTL4, LAPTM4A, LCMT1,
LDAH, LDHB, LEPROTL1, LGALS2, LGALS3, LIN9, LIPA, LLPH, LPAR6, LPXN, LRRC28, LRRC8C, LRRN3, LSM5, LSM7, LY86, LY9, LYRM2, LYRM4, LZTFL1, MAGOH, MAGOHB, MBIP, MBNL2, MCUB,
MDH1, MEA1, MED30, METTL5, MGST2, MGST3, MICOS10, MICOS13, MIEN1, MIPEP, MLLT11, MMAB, MMRN1, MNDA, MPLKIP, MRFAP1, MRFAP1L1, MRPL1, MRPL11, MRPL12, MRPL15, MRPL17, MRPL18, MRPL21, MRPL27,
MRPL3, MRPL30, MRPL33, MRPL34, MRPL36, MRPL39, MRPL40, MRPL45, MRPL46, MRPL47, MRPL48, MRPL54, MRPL57, MRPL58, MRPS11, MRPS12, MRPS18A, MRPS18B, MRPS21, MRPS22, MRPS23, MRPS28, MRPS33, MRPS35, MRPS7,
MS4A7, MT1X, MT2A, MTERF1, MTHFS, MTIF2, MTLN, MTRES1, MTX2, MYCT1, MYL12A, MYL12B, MYL4, NAA38, NAAA, NAALADL2, NACA, NAE1, NAGS, NAP1L1, NDUFA11, NDUFA12, NDUFA13, NDUFA3, NDUFA5,
NDUFA6, NDUFA7, NDUFA8, NDUFA9, NDUFAB1, NDUFAF1, NDUFAF2, NDUFAF4, NDUFB1, NDUFB2, NDUFB4, NDUFB5, NDUFB6, NDUFB7, NDUFB8, NDUFB9, NDUFS3, NDUFS4, NDUFS5, NDUFS8, NECAP2, NFU1, NGDN, NHEJ1, NHP2,
NIFK, NLN, NLRP14, NME1, NME4, NME7, NOA1, NOB1, NOC3L, NOL10, NOP53, NOP56, NOP58, NOPCHAP1, NOSIP, NPC2, NPM1, NPM3, NQO1, NSA2, NSMCE1, NT5C3B, NUDCD1, NUDT1, NUDT14,
NUP35, NUP88, NUTF2, OCIAD2, OCM, OCM2, OGFOD1, OLA1, OR10G2, OST4, OSTC, OXA1L, OXCT1, OXNAD1, OXSM, P2RX4, PAFAH1B3, PAICS, PAK1IP1, PALB2, PARL, PASK, PCCA, PCID2, PDCD2L,
PDCL3, PDE4B, PDE7B, PDGFD, PEBP1, PER3, PEX11B, PEX3, PFDN1, PFDN5, PFDN6, PHB1, PHB2, PHF5A, PIGP, PKIG, PLAAT3, PLIN2, PMVK, PNOC, POLE3, POLE4, POLR1C, POLR1E, POLR1F,
POLR1H, POLR2G, POLR2K, POLR3F, POMC, POMP, POP1, POP5, PPA1, PPAT, PPBP, PPIB, PPIL1, PPIL3, PPP2R2B, PPP2R3C, PPP3CC, PRCP, PRDX1, PRELID3B, PRIM1, PRKACB, PRMT1, PROM1, PRORP,
PSMA2, PSMA4, PSMA5, PSMA6, PSMB10, PSMB3, PSMB4, PSMB5, PSMB6, PSMB7, PSMB9, PSMC1, PSMC2, PSMD13, PSMD14, PSME2, PSMG2, PTER, PTPMT1, PTPRCAP, PTRH2, PTRHD1, PUM3, PWP1, PYHIN1,
RAB23, RAB2B, RABEPK, RACK1, RALA, RAN, RASGEF1B, RBIS, RBM45, RBX1, REG4, RGS10, RGS13, RHOC, RIOK2, RIOX2, RIPK2, RMND1, RNASE6, RNF13, RNF181, RNF8, ROMO1, RPF1, RPF2,
RPL10A, RPL11, RPL12, RPL13A, RPL14, RPL15, RPL17, RPL18, RPL18A, RPL19, RPL21, RPL22, RPL22L1, RPL23, RPL23A, RPL24, RPL26, RPL26L1, RPL27, RPL27A, RPL28, RPL29, RPL3, RPL30, RPL31,
RPL32, RPL34, RPL35A, RPL36, RPL36A, RPL36AL, RPL37, RPL37A, RPL37AP8, RPL38, RPL4, RPL5, RPL6, RPL7, RPL7A, RPL8, RPL9, RPLP0, RPLP0P6, RPLP1, RPLP2, RPP25L, RPP30, RPP40, RPS11,
RPS12, RPS13, RPS14, RPS15, RPS15A, RPS16, RPS17, RPS18, RPS19, RPS19BP1, RPS2, RPS20, RPS21, RPS23, RPS24, RPS25, RPS26, RPS26P11, RPS27, RPS27A, RPS27L, RPS28, RPS29, RPS3, RPS3A,
RPS5, RPS6, RPS7, RPS8, RPS9, RPSA, RPSA2, RPUSD2, RRAS2, RRN3, RRN3P2, RSL1D1, RTCB, RTP4, RTRAF, RUVBL1, RWDD1, RWDD2A, RWDD2B, SAMD3, SAMM50, SAP18, SARNP, SCO1, SDF2,
SDHAF2, SDHC, SEC11C, SEC61B, SELENOH, SELENOW, SELL, SENP8, SERF2, SERGEF, SERPINF1, SF3B5, SF3B6, SHLD2, SIRPB1, SIRPG, SIT1, SKIC8, SKP1, SLAMF6, SLC25A12, SLC25A17, SLC25A26, SLC39A6, SLC41A2,
SLC66A3, SLC7A7, SLIRP, SMAD1, SMDT1, SMIM20, SMIM26, SMIM30, SMYD3, SNAPIN, SNRPB2, SNRPD1, SNRPD2, SNRPE, SNRPF, SNRPG, SNRPGP15, SNTA1, SNU13, SNX4, SNX6, SOD1, SPAG16, SPAG7, SPINK2,
SPRED1, SPRYD7, SRP14, SRP72, SRPRB, SS18L2, SSBP1, SSR2, SSX2IP, STAP1, STX8, STYK1, STYXL1, SUB1, SUMO1, SUMO2, SUPT4H1, SYF2, SYS1, SYT17, TAF12, TAF9, TAFA1, TAMM41, TATDN1,
TBC1D19, TC2N, TCTN3, TDRD3, TEK, THAP12, THG1L, THNSL1, THYN1, TIMM10, TIMM23, TIMM23B, TIMM50, TIMM8B, TIMM9, TM2D2, TMA16, TMA7, TMA7B, TMED3, TMEM101, TMEM116, TMEM121, TMEM126A, TMEM134,
TMEM135, TMEM147, TMEM156, TMEM18, TMEM204, TMEM205, TMEM208, TMEM223, TMEM254, TMEM256, TMEM258, TMEM69, TMEM9, TMSB10, TMX2, TOMM22, TOMM5, TOMM6, TOMM7, TOMM70, TPD52, TPI1, TPK1, TPPP3, TPRKB,
TPT1, TPT1P8, TRAM1, TRAPPC2, TRAPPC3, TRAT1, TREML1, TRIAP1, TRMT10C, TRMT11, TRUB1, TSLIG1, TSTD1, TTLL1, TXN2, TXNDC12, TXNDC9, TYW2, TYW3, UBA52, UBB, UBC, UBE2N, UBE2NL, UBL5,
UCHL3, UFC1, UGGT2, ULK4, UQCR10, UQCR11, UQCRB, UQCRC2, UQCRH, UQCRHL, UQCRQ, USE1, UTP18, UTP25, UTP4, VAMP5, VAMP8, VDAC3, VKORC1, VPREB3, VPS25, VPS45, VWA5A, WARS2, WDR12,
XCL1, XCL2, XRCC6, YARS2, YOD1, ZBTB10, ZCRB1, ZDHHC4, ZFP1, ZFP2, ZFP82, ZKSCAN3, ZKSCAN4, ZNF22, ZNF268, ZNF277, ZNF287, ZNF32, ZNF322, ZNF484, ZNF583, ZNF593, ZNF790, ZNG1A, ZNG1B,
ZNG1C, ZNG1E, ZNG1F, ZNHIT1, ZNHIT3, ZNRD2, ZSCAN21, ZSWIM7

Gene set: PMC9473489-CTM2-12-e990-s010.xlsx-five UP DEGs list-Unnamed 2
Study: PMC9473489
